# intellectual disability-severe speech delay-mild dysmorphism syndrome

Organism: Rattus norvegicus
Source: Alliance of Genome Resources disease annotations
Evidence codes: IEA electronic annotation

A syndromic intellectual disability characterized by global developmental delay with moderate to severe speech delay, dysmorphic craniofacial features, and gross motor skill delays that particularly affects expressive speech that has material basis in heterozygous mutation in the FOXP1 gene on chromosome 3p13.

Associated genes (1):
- Foxp1 (forkhead box P1): implicated via orthology, IEA based on FOXP1 (Hsa)

Identifier: DOID:0111331
Synonyms: FOXP1 haploinsufficiency; FOXP1-RELATED CONDITION; FOXP1-Related Neurodevelopmental Disorder; FOXP1 syndrome; IDDLA; intellectual developmental disorder with language impairment and with or without autistic features
Parent terms: is a autosomal dominant disease; is a syndromic intellectual disability; is a autistic disorder; is a Language Development Disorders
